Organism: Aspergillus nidulans FGSC A4
Source: Gene Ontology annotations
Aspect: molecular function
Evidence codes: IBA biological aspect of ancestor; IEA electronic annotation

Genes annotated directly (2):
- nudA: enables, IBA; IEA
- ANIA_05126 (protein HookA): enables, IBA

GO term: dynein light intermediate chain binding
Binding to a light intermediate chain of the dynein complex.
Identifier: GO:0051959
Parent terms: is a protein binding
